DOCK9
Homo sapiens, miEAA, miRTarBase mature

microRNAs (13):
hsa-miR-1245b-5p hsa-miR-1277-5p hsa-miR-1295b-3p hsa-miR-16-5p hsa-miR-214-3p hsa-miR-218-5p hsa-miR-3142 hsa-miR-32-5p hsa-miR-335-5p hsa-miR-4477a hsa-miR-889-3p hsa-miR-92a-3p hsa-miR-92b-3p
